# nitrite reductase (NO-forming) activity (GO:0050421)

Organism: Homo sapiens
Source: miEAA, GO Annotations indirect mature

microRNAs (143):
- hsa-miR-508-5p
- hsa-miR-1271-3p
- hsa-miR-4423-5p
- hsa-miR-744-5p
- hsa-miR-4768-3p
- hsa-miR-4755-3p
- hsa-miR-3175
- hsa-miR-548f-3p
- hsa-miR-92a-3p
- hsa-miR-6783-3p
- hsa-miR-4728-5p
- hsa-miR-6134
- hsa-miR-4659a-3p
- hsa-miR-5582-3p
- hsa-miR-548ar-3p
- hsa-miR-6763-5p
- hsa-miR-5186
- hsa-miR-766-3p
- hsa-miR-939-3p
- hsa-miR-4691-5p
- hsa-miR-4668-5p
- hsa-miR-1343-5p
- hsa-miR-6883-5p
- hsa-miR-6832-3p
- hsa-miR-6131
- hsa-miR-6782-5p
- hsa-miR-16-2-3p
- hsa-miR-4453
- hsa-miR-3688-3p
- hsa-miR-3672
- hsa-miR-4781-3p
- hsa-miR-3145-5p
- hsa-miR-140-3p
- hsa-miR-4538
- hsa-miR-5699-3p
- hsa-miR-34a-5p
- hsa-miR-4659b-3p
- hsa-miR-4667-5p
- hsa-miR-6720-5p
- hsa-miR-615-3p
- hsa-miR-8089
- hsa-miR-7854-3p
- hsa-miR-6516-5p
- hsa-miR-6847-3p
- hsa-miR-4722-5p
- hsa-miR-766-5p
- hsa-miR-629-3p
- hsa-miR-939-5p
- hsa-miR-6811-3p
- hsa-miR-483-5p
- hsa-miR-98-5p
- hsa-miR-34b-3p
- hsa-miR-3972
- hsa-miR-324-5p
- hsa-miR-484
- hsa-miR-218-5p
- hsa-miR-6851-5p
- hsa-miR-6738-3p
- hsa-miR-6501-5p
- hsa-miR-6785-5p
- hsa-miR-6880-5p
- hsa-miR-550a-3-5p
- hsa-miR-7106-5p
- hsa-miR-6783-5p
- hsa-miR-193b-3p
- hsa-miR-548s
- hsa-miR-4700-5p
- hsa-miR-6514-3p
- hsa-miR-6742-3p
- hsa-miR-744-3p
- hsa-miR-30b-5p
- hsa-miR-323b-3p
- hsa-miR-3190-5p
- hsa-miR-195-3p
- hsa-miR-1227-3p
- hsa-miR-627-3p
- hsa-miR-5093
- hsa-miR-4279
- hsa-miR-4434
- hsa-miR-6499-3p
- hsa-miR-8055
- hsa-miR-1202
- hsa-miR-6512-3p
- hsa-miR-3127-3p
- hsa-miR-548e-3p
- hsa-miR-665
- hsa-miR-4537
- hsa-miR-6840-3p
- hsa-miR-550b-2-5p
- hsa-miR-548az-3p
- hsa-miR-6732-3p
- hsa-miR-455-3p
- hsa-miR-6828-3p
- hsa-miR-28-3p
- hsa-miR-765
- hsa-miR-3663-5p
- hsa-miR-544a
- hsa-miR-4428
- hsa-miR-6867-3p
- hsa-miR-4516
- hsa-miR-4421
- hsa-miR-6736-3p
- hsa-miR-377-5p
- hsa-miR-214-5p
- hsa-miR-378a-3p
- hsa-miR-3689d
- hsa-miR-7977
- hsa-miR-149-3p
- hsa-miR-155-5p
- hsa-miR-4267
- hsa-miR-5003-3p
- hsa-miR-6086
- hsa-miR-6124
- hsa-miR-3148
- hsa-miR-129-5p
- hsa-miR-550a-5p
- hsa-miR-5006-5p
- hsa-miR-3926
- hsa-miR-942-5p
- hsa-miR-106b-3p
- hsa-miR-5703
- hsa-miR-548a-3p
- hsa-miR-6825-5p
- hsa-miR-6875-3p
- hsa-miR-6864-3p
- hsa-miR-580-5p
- hsa-miR-100-5p
- hsa-miR-4699-3p
- hsa-miR-6071
- hsa-miR-1343-3p
- hsa-miR-1226-3p
- hsa-miR-767-3p
- hsa-miR-6756-3p
- hsa-miR-6849-3p
- hsa-miR-149-5p
- hsa-miR-3150a-3p
- hsa-miR-4713-5p
- hsa-miR-652-3p
- hsa-miR-7847-3p
- hsa-miR-6792-3p
- hsa-miR-7-5p
- hsa-miR-4694-3p
- hsa-miR-6852-5p
